mitochondrial double-strand break repair via homologous recombination (GO:0097552)
Homo sapiens, miEAA, GO Annotations indirect mature

microRNAs (79):
hsa-miR-1-3p, hsa-miR-1200, hsa-miR-122b-3p, hsa-miR-1292-5p, hsa-miR-1296-3p, hsa-miR-130b-5p, hsa-miR-1827, hsa-miR-185-5p, hsa-miR-1976, hsa-miR-21-3p, hsa-miR-210-3p, hsa-miR-2110, hsa-miR-23a-5p, hsa-miR-23b-5p, hsa-miR-30a-5p, hsa-miR-3124-3p, hsa-miR-3175, hsa-miR-34a-5p, hsa-miR-373-3p, hsa-miR-375-3p, hsa-miR-3925-5p, hsa-miR-3929, hsa-miR-4271, hsa-miR-4279, hsa-miR-4306,
hsa-miR-4324, hsa-miR-4446-5p, hsa-miR-4478, hsa-miR-4481, hsa-miR-4510, hsa-miR-4633-3p, hsa-miR-4644, hsa-miR-4649-3p, hsa-miR-4722-3p, hsa-miR-4722-5p, hsa-miR-4723-5p, hsa-miR-4725-3p, hsa-miR-4745-5p, hsa-miR-4755-5p, hsa-miR-4768-3p, hsa-miR-485-5p, hsa-miR-491-5p, hsa-miR-498-5p, hsa-miR-5006-3p, hsa-miR-544b, hsa-miR-5698, hsa-miR-6077, hsa-miR-6127, hsa-miR-6129, hsa-miR-6130,
hsa-miR-6133, hsa-miR-642a-5p, hsa-miR-6500-5p, hsa-miR-6512-5p, hsa-miR-660-3p, hsa-miR-665, hsa-miR-6727-3p, hsa-miR-6731-5p, hsa-miR-6747-3p, hsa-miR-6760-5p, hsa-miR-6780b-5p, hsa-miR-6791-3p, hsa-miR-6795-5p, hsa-miR-6796-3p, hsa-miR-6808-5p, hsa-miR-6829-3p, hsa-miR-6869-5p, hsa-miR-6870-5p, hsa-miR-6873-5p, hsa-miR-6874-5p, hsa-miR-6884-5p, hsa-miR-6887-5p, hsa-miR-6893-5p, hsa-miR-7111-5p, hsa-miR-7160-5p,
hsa-miR-8085, hsa-miR-940, hsa-miR-99a-3p, hsa-miR-99b-3p
